Organism: Homo sapiens
Source: ChEA3 tissue library, all tissues
Content: genes co-expressed with the factor in samples of this tissue

Co-expressed genes (300):
PIK3R6, FCER2, CXorf51B, GS1-259H13.13, CATSPERZ, RP1-172N19.1, FAM236A, TUBA3C, PPP1R2B, CDIPTOSP, CCDC180, TRPC5OS, TUBA3D, RP11-1223D19.1, ADAM7, TPTE, H3-4, IRF4, C16orf82, RP11-402G3.3, IL21R, CT62, TUBA3E, XX-FW81066F1.2, RP5-937E21.8,
CST13P, SEMA7A, TNFRSF13B, RP11-322N21.2, EBI3, FNBP1, CCDC179, CCL22, H2BC1, TSSK1B, CMTM2, CD70, RP11-119J18.1, DUSP2, TNFRSF8, ANKRD33B, GPR55, NBPF5P, OFD1P6Y, TP53TG3, ANGPTL6, RP5-905H7.10, RNASE11, CD80, GARIN4,
CFAP99, AC108938.5, PDXDC1, CLEC17A, TPTE2P2, AC008132.13, RP11-215A19.2, BMS1P7, H2AC1, NFKBIE, CD48, RP11-1221G12.2, ADAD2, SLAMF1, AICDA, AC090958.5, PAX5, CCDC196, TMEM247, TFEB, MKNK2, ANTXRL, GCSAM, MAP4K1, LY75,
POM121L9P, BLK, RP11-146B14.1, TNFSF9, WNT10A, FAM238A, RP11-402P6.9, IKZF2, IL21, CARMIL2, RUNX3, MYO1G, PPP1R16B, DRC11L, RFTN1, AL450992.6, TRAF1, IRF5, GPR15, CD79A, PPP1R2P10, MCOLN2, ANKRD62P1, PPP1R2, AC010980.2,
CD19, IZUMO4, CCDC197, DCAF8L2, NFKB2, CD22, CD40, PRMT2IP, LIAT1, KIZ, BCL2, PTK2B, SPEM1, RP11-508N22.9, SP140, TSPAN33, CDRT15, RP11-248C1.3, ZP3RP, HLA-DQB1, HMX3, RP11-402P6.13, PTPN6, XXBAC-BPG246D15.9, DEFB109D,
RP11-408E5.4, DUSP5, CARD11, CSNK1G1, RBMY1A1, SNX18P2, P2RY10, TSGA10IP, RP11-343C2.9, IL2RA, TNFRSF14, RP11-250H24.2, ATF5, AC096579.13, TBC1D27P, OR4N2, PDCD1, OAS2, NBPF6, TAP1, ANXA6, OAZ3, RIOX1, CLEC12B, CD226,
CR848007.2, AC097374.2, TNFRSF13C, RP11-844P9.2, MOB3A, CLECL1, GS1-600G8.4, HLA-DOA, TRAF3, ENTPD1, C20orf204, ADPRH, RP11-402G3.5, IKZF3, FAM238B, CSK, TEX13C, CCR7, CCDC200, HVCN1, SMURF2P1, NBPF4, TLR7, PPAN-P2RY11, MX1,
PPAN, RP11-369J21.13, SYNGR2, AKAP17BP, GAPDHS, FCRLA, BHLHE22, SMG1P5, SERTM2, ZNF318, NEK6, HLA-DRB1, RP11-213G2.1, ADAM6, TP53TG3C, RP11-58C22.1, RP11-123K3.4, IGHM, CXorf49, CXorf49B, TNIP1, CH507-9B2.1, VPS11, GADD45B, TRBV7-8,
CYTH1, NR4A3, UBALD2, IGHVII-44-2, RP11-330H6.5, RP11-23J9.7, ACKR5, PPP1R9B, POTEB3, LAG3, RP11-392E22.5, HLA-H, MSC, TLR10, TIFA, P2RX5, CR2, ACR, OAS1, CHI3L2, STAT1, EIF4ENIF1, PAGE2B, YTHDF3, FER1L5,
IL4I1, PINK1, HIC1, AL365273.1, GUSBP8, RP11-382B18.5, NUPR2, SLC25A24P1, ASRGL1, MISFA, ZBED2, RP11-73B2.6, POU2AF1, NFKBID, WDFY4, GPR132, STRIP1, APOBEC3G, NRROS, LCP1, ST6GAL1, IER5, SPN, PIK3CD, BMS1P3,
ATXN3L, ASB2, CT83, CYS1, AC125232.1, DHH, LPXN, ARHGAP17, RP11-50E11.2, CD274, NCF1, RAC2, AC027682.1, ANKRD20A5P, CHFR, NBPF1, MAP3K14, CIITA, TNFAIP8, HLA-DQA1, IRF9, SOCS1, CCDC192, IRF8, RFPL3S,
H1-6, LAP3, SASH3, WARS1, TRAV24, RP11-195F19.5, ZNF267, NEURL4, HLA-DRB3, AHRR, TRAF4, ZFAT, ADAM21, IFI44L, LILRB1, DUSP4, MGAT2, PIM2, ODF2, OPLAH, SGPP2, CCND2, OAS3, DNAJB13, LAPTM5

Transcription factor: ZBTB32 (zinc finger and BTB domain containing 32)
